# retinitis pigmentosa 13

Organism: Xenopus tropicalis
Source: Alliance of Genome Resources disease annotations
Evidence codes: IEA electronic annotation

A retinitis pigmentosa that has material basis in mutations in the PRPF8 gene on chromosome 17p13.3.

Associated genes (1):
- prpf8 (pre-mRNA processing factor 8): implicated via orthology, IEA based on PRPF8 (Hsa), Prp8 (Dme), Prpf8 (Mmu), prp-8 (Cel)

Identifier: DOID:0110403
Synonyms: PRPF8-RELATED CONDITION; PRPF8-RELATED DISORDER; RP13
Parent terms: is a autosomal dominant disease; is a retinitis pigmentosa
